Organism: Homo sapiens
Source: ChEA3 tissue library, adipose
Content: genes co-expressed with the factor in samples of this tissue

Co-expressed genes (300):
ABI2, ZNF660, RASEF, KIAA1328, RPAP2, MCF2L2, PGM5P2, GPR82, MIPOL1, ADAMTSL3, ZNF713, FBXL18, ATP10B, FAM227A, FAM228B, FRK, BLOC1S6, RNFT2, NEDD4, TMEM45A, PPP5D1P, KPNA5, SLC6A20, CYP21A2, FAM241A,
C4BPB, GSG1, ACKR2, DPY19L2P2, ATXN3, SLC13A5, OLA1P3, LRRTM4, AP1S3, HYPK, FSIP2, TBC1D8B, CYP3A5, POU6F2, SULT1B1, NOPCHAP1, ANKRD36BP2, AC110926.4, SPDYE16, MTRFR, NSRP1, KMT2A, ERC1, DCDC1, PDE4C,
ST8SIA5, C2orf81, NCMAP, TNFRSF9, SFT2D2, CYB5R5, HELB, PATE4, AL023806.1, CCDC30, ZC3H11D, OPHN1, C2CD3, ASTN2, AC008072.1, PDE6A, SLC35E3, CYP2B7P, ZKSCAN3, GABRB2, ATP9B, MORC4, UNC80, IYD, C4orf36,
ADGRF1, PHACTR4, GATAD2B, CYSLTR1, RP11-455G16.1, CCL28, IDO2, ZNF670-ZNF695, SLC19A4P, RP5-1000K24.2, CCDC125, ZFHX4, LINC02898, SPINK9, OR7E94P, CYP4A22, BCL2L14, RP11-153M7.3, ORC4, CYP3A43, CFAP54, RP11-526A4.1, CLNK, WDR72, ARHGEF9,
CFAP251, ODF2L, RP11-169L17.3, AC010287.1, GNG4, ZNF793, SPIRE2, SLC27A5, ZNF519, OR7D2, P2RX5-TAX1BP3, PROSER3, EYS, FTO, CTB-134H23.3, ORAI2, ZNF585B, AP005901.1, STK33, BPTF, LYPD5, UTS2B, NCOA6, BCAS4, REL,
LRRK1, RP11-648O15.1, ABCC9, FUT9, TCAF2, KAT6B, CLLU1, ACBD7, KCNJ6, RPL21P135, ASB3, C12orf76, RUNX1T1, PRRC2C, ZNF556, CLASP1, SGSM1, GABPB2, ZNF665, YLPM1, GOLGB1, GYG2P1, PRDM2, AC017081.1, AC017081.3,
DMBT1L1, UPB1, INTU, NOS1, SPEF2, GLB1L3, CCDC122, WDPCP, KYNU, KIF6, NBPF9, SLCO1A2, KIAA2012, MTND5P7, INO80C, TMEM236, SPC25, NHSL2, CFAP74, GOSR1, TCEANC2, LIN28A, HTN1, MAB21L3, TEX9,
CA5A, ZNF470, RP11-820K3.3, GADL1, PCDHB11, ALG11, PEX26, ZNF620, CNOT4, PARP15, MOBP, ANKRD62, FBXL20, CRYBB2P1, VPS13B, MPV17L, MAST1, RP11-44D5.1, RP11-162G10.1, MTCO1P1, LRRC57, RP11-10O17.1, CTD-2521M24.4, CNKSR3, TBC1D32,
AL354828.2, MBD5, RP11-58E21.1, RP11-2I17.1, RP4-701O16.5, PRDM7, RP11-231P20.2, AC111200.2, ZNF774, PACRGL, PDCD6IPP2, ASB18, PEAK1, TMEM212, CHST9, TCF23, FIRRM, MYOM3, HYAL4, TMEM182, HYKK, MTCL2, ZNF843, SH2D3A, EP300,
HTN3, ZFP42, SHISA9, ATXN2, FUT2, ZNF554, SLFN12L, CFAP92, CDC20B, RILPL1, RDH16, AKR1B15, MAS1, FAM47E, FAM193A, OTUD6A, RP11-157G21.2, TJP1, RILPL2, OR2T7, MTCO1P11, USP8, ACSM2B, PTGES3L, TMEM116,
PSG2, NPAP1, CDH8, ZIK1P1, ACSM2A, MYLK3, CACNG8, CASP14, TPH2, ZC3H13, PLEKHD1, TRIM73, HHLA2, SEC14L6, ZNF814, CRX, RP11-124L9.2, OR4A14P, NOS2P3, HAMP, ADGRD2, NIBAN3, TPM3P1, KANSL1, UGT1A1,
CCDC90B, FAM9B, POU2AF1, RP11-188C12.2, SPIB, CTCFL, AC012513.4, ALOX12P2, RSF1, HMGB1P8, GALR1, AGBL4, SPACA6, C12orf60, ELMOD1, XRCC2, TMEM106A, RP11-325O24.5, MAP3K13, ANXA13, ANKLE1, RPA4, PCDHA4, DOCK8-AS1, MTND5P12

Transcription factor: ZNF630 (zinc finger protein 630)
